Organism: Homo sapiens
Source: CellMarker 2.0
Tissue: Muscle
Condition: Leiomyoma

Marker genes (5):
- ALDH1A2 (aldehyde dehydrogenase 1 family member A2): experiment (PMID 30683135)
- KLF5 (KLF transcription factor 5): experiment (PMID 30683135)
- NANOG (Nanog homeobox): experiment (PMID 30683135)
- POU5F1 (POU class 5 homeobox 1): experiment (PMID 30683135)
- SOX2 (SRY-box transcription factor 2): experiment (PMID 30683135)

Cell type: Cancer stem cell, Muscle, Leiomyoma
Papers: Identifying and targeting cancer stem cells in leiomyosarcoma: prognostic impact and role to overcome secondary resistance to PI3K/mTOR inhibition. Journal of hematology & oncology 2019 (PMID 30683135)
